Organism: Xenopus tropicalis
Source: Gene Ontology annotations
Aspect: molecular function
Evidence codes: IBA biological aspect of ancestor; IEA electronic annotation

Genes annotated directly (2):
- fdps (farnesyl diphosphate synthase): enables, IEA; IBA
- ggps1 (geranylgeranyl diphosphate synthase 1): enables, IEA

GO term: dimethylallyltranstransferase activity
Catalysis of the reaction: dimethylallyl diphosphate + isopentenyl diphosphate = (2E)-geranyl diphosphate + diphosphate.
Identifier: GO:0004161
Synonyms: dimethylallyltransferase activity; geranyl diphosphate synthase activity
Parent terms: is a prenyl diphosphate synthase activity
